Organism: Homo sapiens
Source: miEAA, miRTarBase mature

microRNAs (19):
hsa-miR-122-5p, hsa-miR-1304-3p, hsa-miR-1307-3p, hsa-miR-143-5p, hsa-miR-4284, hsa-miR-4638-5p, hsa-miR-4695-3p, hsa-miR-4772-3p, hsa-miR-5001-3p, hsa-miR-5693, hsa-miR-5698, hsa-miR-6499-3p, hsa-miR-6741-3p, hsa-miR-6778-3p, hsa-miR-6791-3p, hsa-miR-6829-3p, hsa-miR-6836-3p, hsa-miR-6890-3p, hsa-miR-92b-3p

microRNA set: GSTM3
